nuclear-transcribed mrna catabolic process, nonsense-mediated decay
Homo sapiens, Harmonizome dataset GO Biological Process Annotations

The nonsense-mediated decay pathway for nuclear-transcribed mRNAs degrades mRNAs in which an amino-acid codon has changed to a nonsense codon; this prevents the translation of such mRNAs into truncated, and potentially harmful, proteins. (Gene Ontology, GO_0000184)

Link: http://amigo.geneontology.org/amigo/term/GO:0000184
Set type: biological process
Association: gene-biological process associations from curated gene annotations
Measurement: association by literature curation

Genes (113):
- RPS24 (ribosomal protein S24)
- RPS2 (ribosomal protein S2)
- RPL37 (ribosomal protein L37)
- RPS15 (ribosomal protein S15)
- RPL4 (ribosomal protein L4)
- RPL3 (ribosomal protein L3)
- RPS25 (ribosomal protein S25)
- SMG7 (SMG7 nonsense mediated mRNA decay factor)
- RPS10 (ribosomal protein S10)
- RPS20 (ribosomal protein S20)
- RPS27A (ribosomal protein S27a)
- RPL23 (ribosomal protein L23)
- RPL10A (ribosomal protein L10a)
- PARN (poly(A)-specific ribonuclease)
- RPL19 (ribosomal protein L19)
- UPF2 (UPF2 regulator of nonsense mediated mRNA decay)
- RPL27 (ribosomal protein L27)
- EXOSC10 (exosome component 10)
- RPL32 (ribosomal protein L32)
- RPL10 (ribosomal protein L10)
- RPLP1 (ribosomal protein lateral stalk subunit P1)
- RPL9 (ribosomal protein L9)
- RNPS1 (RNA binding protein with serine rich domain 1)
- PPP2R2A (protein phosphatase 2 regulatory subunit Balpha)
- RPL37A (ribosomal protein L37a)
- RPS4X (ribosomal protein S4 X-linked)
- MAGOH (mago homolog, exon junction complex subunit)
- RPS5 (ribosomal protein S5)
- DCP1B (decapping mRNA 1B)
- RPL29 (ribosomal protein L29)
- RPS18 (ribosomal protein S18)
- RPS6 (ribosomal protein S6)
- RPS3A (ribosomal protein S3A)
- EIF4G1 (eukaryotic translation initiation factor 4 gamma 1)
- RPS19 (ribosomal protein S19)
- RPL15 (ribosomal protein L15)
- RPL8 (ribosomal protein L8)
- PPP2R1A (protein phosphatase 2 scaffold subunit Aalpha)
- RPLP2 (ribosomal protein lateral stalk subunit P2)
- RPS3 (ribosomal protein S3)
- RPL28 (ribosomal protein L28)
- RPS12 (ribosomal protein S12)
- PNRC2 (proline rich nuclear receptor coactivator 2)
- RPL7A (ribosomal protein L7a)
- RPL22 (ribosomal protein L22)
- RPL34 (ribosomal protein L34)
- EIF4A3 (eukaryotic translation initiation factor 4A3)
- RPS23 (ribosomal protein S23)
- UPF3A (UPF3A regulator of nonsense mediated mRNA decay)
- RPS14 (ribosomal protein S14)
- RPS27 (ribosomal protein S27)
- RPL18 (ribosomal protein L18)
- ETF1 (eukaryotic translation termination factor 1)
- RPL6 (ribosomal protein L6)
- RPS13 (ribosomal protein S13)
- RPL13A (ribosomal protein L13a)
- CASC3 (CASC3 exon junction complex subunit)
- RPL41 (ribosomal protein L41)
- RPL36 (ribosomal protein L36)
- RPL21 (ribosomal protein L21)
- DCP1A (decapping mRNA 1A)
- RPL14 (ribosomal protein L14)
- RPL18A (ribosomal protein L18a)
- RPS29 (ribosomal protein S29)
- CTIF (cap binding complex dependent translation initiation factor)
- RPL27A (ribosomal protein L27a)
- UPF3B (UPF3B regulator of nonsense mediated mRNA decay)
- RPL38 (ribosomal protein L38)
- PYM1 (PYM1 exon junction complex associated factor)
- UBA52 (ubiquitin A-52 residue ribosomal protein fusion product 1)
- RPS11 (ribosomal protein S11)
- RPL36A (ribosomal protein L36a)
- RPL31 (ribosomal protein L31)
- RPL13 (ribosomal protein L13)
- DCP2 (decapping mRNA 2)
- RPS7 (ribosomal protein S7)
- RPS4Y1 (ribosomal protein S4 Y-linked 1)
- SMG1 (SMG1 nonsense mediated mRNA decay associated PI3K related kinase)
- PABPC1 (poly(A) binding protein cytoplasmic 1)
- RPL35 (ribosomal protein L35)
- RPS15A (ribosomal protein S15a)
- RPL5 (ribosomal protein L5)
- RPS8 (ribosomal protein S8)
- NCBP1 (nuclear cap binding protein subunit 1)
- PPP2CA (protein phosphatase 2 catalytic subunit alpha)
- RPS28 (ribosomal protein S28)
- RPL26 (ribosomal protein L26)
- SMG6 (SMG6 nonsense mediated mRNA decay factor)
- RPL35A (ribosomal protein L35a)
- SMG9 (SMG9 nonsense mediated mRNA decay factor)
- EIF3E (eukaryotic translation initiation factor 3 subunit E)
- RPSA (ribosomal protein SA)
- RPL24 (ribosomal protein L24)
- UPF1 (UPF1 RNA helicase and ATPase)
- RPS17 (ribosomal protein S17)
- GSPT1 (G1 to S phase transition 1)
- RPL39 (ribosomal protein L39)
- RPL23A (ribosomal protein L23a)
- RPS21 (ribosomal protein S21)
- RPLP0 (ribosomal protein lateral stalk subunit P0)
- RPL12 (ribosomal protein L12)
- GSPT2 (G1 to S phase transition 2)
- SMG5 (SMG5 nonsense mediated mRNA decay factor)
- RPL3L (ribosomal protein L3 like)
- SMG8 (SMG8 nonsense mediated mRNA decay factor)
- RPL26L1 (ribosomal protein L26 like 1)
- NCBP2 (nuclear cap binding protein subunit 2)
- RPS9 (ribosomal protein S9)
- RBM8A (RNA binding motif protein 8A)
- RPL11 (ribosomal protein L11)
- RPL7 (ribosomal protein L7)
- RPL30 (ribosomal protein L30)
- RPS16 (ribosomal protein S16)
